Organism: Caenorhabditis elegans
Source: Alliance of Genome Resources curated wild-type expression

Genes expressed here (3):
- elt-6 (Transcription factor elt-6): (Nematoda Life Stage, in situ reporter) PMID:11532911
- ten-1 (EGF-like domain-containing protein;Teneurin-1;Tox-GHH domain-containing protein): (Nematoda Life Stage, in situ reporter) PMID:15936327
- egl-18 (Putative transcription factor egl-18): (Nematoda Life Stage, in situ reporter) PMID:11532911

Structure: ABplpppaaa
embryonic cell
Identifier: WBbt:0006025
Parent terms: is a embryonic cell
